mmu-miR-29a-3p (part 1 of 2)
Mus musculus, DIANA-TarBase v9

Targets supported by HITS-CLIP (3853):
0610030E20Rik, 1110002E22Rik, 1110059E24Rik, 1600012H06Rik, 1700066M21Rik, 1700123O20Rik, 2310022A10Rik, 2310022B05Rik, 2310061I04Rik, 2510039O18Rik, 4833420G17Rik, 4921524J17Rik, 4930579G24Rik, 5031439G07Rik, 9530068E07Rik, Aacs, Aagab, Aak1, Aamp, Aars1, Abcb1b, Abcb7, Abcb9, Abcc3, Abcc5,
Abcd3, Abce1, Abcf1, Abcf2, Abcf3, Abhd16a, Abhd17b, Abhd17c, Abhd18, Abhd4, Abi2, Abitram, Abl1, Abl2, Abraxas2, Abtb1, Abtb2, AC115631.1, Acaca, Acad11, Acads, Acadsb, Acadvl, Acap2, Acat1,
Acbd5, Acer2, Acer3, Acin1, Acly, Aco1, Aco2, Acot11, Acot2, Acot7, Acox1, Acp2, Acp5, Acp6, Acsbg1, Acsl1, Acsl3, Acsl4, Acss1, Actb, Actl6a, Actn1, Actn4, Actr10, Actr1a,
Actr2, Actr6, Acvr1b, Acvr2a, Ada, Adam10, Adam1a, Adam8, Adam9, Adamts10, Adamts6, Adar, Adck5, Adcy6, Add1, Add3, Adgre5, Adgrl2, Adh5, Adipor1, Adipor2, Adnp, Ado, Adora2a, Adora2b,
Adpgk, Adprh, Adprm, Adrb2, Adss2, Aebp2, Aen, Aff1, Aff3, Aff4, Afg3l1, Aftph, Agfg1, Ago1, Ago2, Ago3, Agpat1, Agpat3, Agtr1a, Agtrap, Ahctf1, Ahcyl2, Ahi1, Ahnak, Ahnak2,
Ahr, Ahsa1, AI467606, Aifm1, Aifm2, Aimp2, Ajuba, Ak2, Ak3, Ak4, Akap10, Akap11, Akap13, Akap17b, Akap6, Akap7, Akap9, Akirin1, Akr1c18, Akt3, Alas1, Alcam, Aldh7a1, Aldoa, Aldoart2,
Aldob, Alg10, Alg11, Alg2, Alg3, Alg9, Alkbh5, Alkbh7, Alkbh8, Alms1, Alpk2, Alpk3, Alyref2, Amacr, Amdhd2, Amfr, Ammecr1l, Ampd3, Amz2, Anapc1, Anapc11, Anapc16, Anapc2, Angptl4, Ank,
Ank3, Ankfy1, Ankhd1, Ankib1, Ankle2, Ankrd10, Ankrd11, Ankrd13b, Ankrd13c, Ankrd17, Ankrd40, Ankrd44, Ankrd49, Ankrd50, Anks1, Ankzf1, Anpep, Antkmt, Anxa11, Anxa7, Aopep, Ap1b1, Ap1g1, Ap2b1, Ap2s1,
Ap3b1, Ap3m1, Ap4e1, Apaf1, Apbb1, Apbb1ip, Apc, Apeh, Apex2, Aplp2, Apool, Appbp2, Appl1, Appl2, Aqp11, Araf, Arap1, Arcn1, Arf1, Arf2, Arf3, Arf4, Arf5, Arf6, Arfgap1,
Arfgef1, Arfgef2, Arfrp1, Arhgap12, Arhgap15, Arhgap17, Arhgap21, Arhgap31, Arhgap35, Arhgap5, Arhgap9, Arhgdia, Arhgef1, Arhgef10, Arhgef12, Arhgef18, Arhgef2, Arhgef40, Arhgef6, Arid1a, Arid1b, Arid2, Arid4a, Arid4b, Arid5b,
Arih1, Ark2n, Arl10, Arl14ep, Arl5a, Arl6, Arl6ip1, Arl6ip5, Arl6ip6, Arl8a, Armc8, Armcx4, Armcx5, Armh3, Arpc1a, Arpc1b, Arpc2, Arpc4, Arpp19, Arrb1, Arrb2, Arrdc1, Arrdc4, Asah1, Asb2,
Asb3, Asb8, Asf1a, Ash1l, Ash2l, Asph, Aspm, Asxl1, Atad1, Atad2, Atad5, Atf2, Atf3, Atf6, Atf7, Atg13, Atg16l1, Atg2a, Atg2b, Atg3, Atg9a, Atl2, Atl3, Atosa, Atp11a,
Atp11b, Atp11c, Atp13a3, Atp1a1, Atp2a2, Atp2a3, Atp2b1, Atp2b4, Atp2c1, Atp5f1a, Atp5f1b, Atp5f1c, Atp5mc3, Atp5mf, Atp5mj, Atp5pb, Atp5pf, Atp6ap1, Atp6v0a2, Atp6v1b2, Atp6v1c1, Atp6v1d, Atp6v1e1, Atp6v1h, Atp8b2,
Atp9b, Atr, Atrip, Atrn, Atrnl1, Atrx, Atxn1, Atxn1l, Atxn2, Atxn2l, Atxn7, Atxn7l1, Aurkb, Avl9, Axl, Azin1, B230219D22Rik, B2m, B3gat3, B4galt1, B4galt5, B4galt6, B4galt7, Bach1, Bach2,
Bag2, Bag3, Bag6, Bahd1, Bambi, Banf1, Banp, Bap1, Basp1, Bax, Baz1a, Baz1b, Baz2a, Bbc3, Bbip1, Bbs9, Bbx, BC005537, BC005561, BC016579, Bcl10, Bcl11a, Bcl11b, Bcl2l1, Bcl2l11,
Bcl2l2, Bcl3, Bcl7a, Bcl9l, Bclaf1, Bclaf3, Bcor, Bcorl1, Bdp1, Becn1, Bet1, Bet1l, Bfar, Bhlhe40, Bhlhe41, Bicd1, Bik, Birc2, Birc3, Blm, Bltp1, Bltp2, Bltp3b, Blzf1, Bmal1,
Bmf, Bmp2k, Bmpr2, Bms1, Bnip2, Bnip3, Bod1l, Bptf, Braf, Brcc3, Brd1, Brd10, Brd3, Brd4, Brd7, Brd9, Bri3bp, Brip1, Brms1l, Brwd1, Brwd3, Bscl2, Bsdc1, Bsg, Btaf1,
Btbd10, Btbd7, Btbd8, Btf3, Btg1, Btla, Bub3, Bzw1, Bzw2, C1d, C1galt1, C1qa, C2cd3, C5ar1, C5ar2, C9orf72, Ca14, Cab39, Cables2, Cacul1, Cad, Cadm1, Calcrl, Calm1, Calm3,
Calr, Calu, Camk2d, Camk2g, Camkk2, Camsap2, Cand1, Canx, Cap1, Capg, Capn1, Capn7, Caprin1, Capza2, Capzb, Carmil2, Casd1, Casp4, Casp6, Cast, Castor1, Cat, Cav1, Cbfa2t2, Cbfb,
Cbl, Cblb, Cbll1, Cbx4, Cbx5, Cbx6, Cbx7, Cbx8, Ccar1, Ccdc117, Ccdc126, Ccdc127, Ccdc141, Ccdc166, Ccdc186, Ccdc28b, Ccdc47, Ccdc50, Ccdc6, Ccdc71l, Ccdc88b, Ccdc88c, Ccdc90b, Ccdc9b, Cchcr1,
Ccl7, Ccm2, Ccn2, Ccn4, Ccna2, Ccnb2, Ccnc, Ccne1, Ccne2, Ccnf, Ccnk, Ccnl1, Ccnl2, Ccnt1, Ccny, Ccp110, Ccr2, Ccr4, Ccr5, Ccr7, Ccr8, Ccs, Ccser1, Ccser2, Cct2,
Cct3, Cct4, Cct5, Cct6a, Cct7, Cct8, Cd101, Cd151, Cd164, Cd2, Cd226, Cd274, Cd28, Cd300a, Cd300lb, Cd300lg, Cd36, Cd38, Cd3d, Cd3e, Cd3g, Cd40lg, Cd44, Cd47, Cd5,
Cd81, Cd82, Cdc14a, Cdc16, Cdc27, Cdc37, Cdc40, Cdc42, Cdc42se2, Cdc7, Cdc73, Cdca4, Cdh19, Cdh2, Cdip1, Cdipt, Cdk12, Cdk13, Cdk16, Cdk17, Cdk19, Cdk2, Cdk5r1, Cdk8, Cdk9,
Cdkn1a, Cdkn1b, Cdkn2d, Cdt1, Cebpd, Celf1, Celf2, Cenpc1, Cenpe, Cenpf, Cenpl, Cenpm, Cep104, Cep120, Cep131, Cep152, Cep170, Cep170b, Cep350, Cep43, Cep68, Cep76, Cep83, Cep97, Cept1,
Cercam, Cers5, Cers6, Cfap20, Cfap36, Cfap68, Cfap97, Cflar, Cggbp1, Ch25h, Chaf1a, Chchd3, Chd1, Chd4, Chd7, Chd8, Chd9, Chfr, Chic1, Chm, Chmp1b2, Chmp2a, Chmp5, Chmp7, Chordc1,
Chst11, Chsy1, Chtf18, Chtop, Ciao2a, Cic, Cip2a, Cisd2, Cisd3, Cish, Cited2, Ckap5, Clasp1, Clasp2, Clcf1, Clcn3, Cldn12, Clic4, Clint1, Clip1, Clip2, Clk1, Clk2, Clk3, Clk4,
Cln3, Clock, Clp1, Clpx, Clspn, Clstn1, Clta, Cluh, Clybl, Cmas, Cmklr1, Cmpk1, Cmpk2, Cmtm3, Cmtm4, Cmtm6, Cmtm7, Cmtr1, Cmya5, Cnbp, Cnep1r1, Cnih4, Cnksr3, Cnn2, Cnn3,
Cnnm4, Cnot1, Cnot11, Cnot2, Cnot4, Cnot6, Cnot6l, Cnot7, Cnot9, Cnp, Cnr2, Cntln, Cntrl, Cog1, Cog4, Cog5, Col15a1, Colgalt1, Comt, Copa, Copb1, Copg1, Copg2, Cops2, Cops4,
Cops7b, Copz1, Coq3, Coq6, Coq7, Coq8a, Coq8b, Coro1a, Coro1b, Coro1c, Coro6, Coro7, Cox8a, Cpd, Cpeb2, Cpeb3, Cpeb4, Cped1, Cpne1, Cpne3, Cps1, Cpsf3, Cpsf6, Cpsf7, Cpt2,
Cramp1, Crbn, Crebbp, Crebl2, Crebrf, Crim1, Cript, Crk, Crkl, Crot, Cry2, Crybg1, Crybg2, Csde1, Cse1l, Csf1r, Csf2rb, Csgalnact2, Csnk1a1, Csnk1g1, Csnk1g3, Csnk2a1, Csnk2b, Cspg4, Cst7,
Cstf2, Cstf3, Ctbp1, Ctcf, Ctdspl2, Ctla4, Ctnna1, Ctnnb1, Ctnnd1, Ctr9, Ctsa, Ctsc, Ctsh, Ctsl, Ctss, Cul1, Cul2, Cul3, Cul4a, Cul4b, Cul5, Cutc, Cux1, Cwc22, Cwf19l1,
Cxadr, Cxcr3, Cxcr5, Cxxc5, Cyb5a, Cyb5b, Cyfip2, Cyld, Cyp11a1, Cyp51, Cyria, Cysltr1, Cyth1, Cyth3, D5Ertd579e, Daam1, Dab2, Dab2ip, Dag1, Dapk3, Daxx, Dazap2, Dbt, Dcaf1, Dcaf10,
Dcaf11, Dcaf12, Dcaf13, Dcaf15, Dcaf17, Dcakd, Dcbld1, Dchs1, Dcp1a, Dctn1, Dctn2, Dcun1d3, Dcun1d4, Dcun1d5, Ddb1, Ddc, Ddi2, Ddias, Ddit4, Ddx1, Ddx17, Ddx20, Ddx21, Ddx24, Ddx3y,
Ddx42, Ddx46, Ddx47, Ddx5, Ddx50, Ddx54, Ddx6, Dedd, Def6, Degs1, Dennd10, Dennd11, Dennd1b, Dennd2b, Dennd2c, Dennd3, Dennd4a, Dennd4b, Dennd5b, Dennd6a, Denr, Depdc1a, Depdc5, Depdc7, Des,
Desi1, Desi2, Dgat2, Dgcr2, Dgka, Dgkz, Dguok, Dhcr24, Dhrs3, Dhx15, Dhx16, Dhx29, Dhx30, Dhx33, Dhx35, Dhx37, Dhx38, Dhx40, Dhx8, Dhx9, Diaph1, Diaph2, Dicer1, Dimt1, Dio2,
Dip2b, Dip2c, Dipk2a, Dkc1, Dld, Dlg3, Dmap1, Dmpk, Dna2, Dnaaf9, Dnaja1, Dnaja4, Dnajb1, Dnajb11, Dnajb12, Dnajb14, Dnajb5, Dnajb9, Dnajc10, Dnajc11, Dnajc13, Dnajc27, Dnajc30, Dnajc5, Dnajc8,
Dnase1l1, Dnlz, Dnmbp, Dnmt1, Dnttip2, Dock10, Dock5, Dock8, Dock9, Dolk, Dop1a, Dop1b, Dpep2, Dpf2, Dph2, Dpm1, Dpm3, Dpp4, Dpp8, Dpy19l1, Dpy19l3, Dpysl2, Drg1, Drg2, Dsel,
Dsp, Dst, Dstyk, Dtx4, Dusp10, Dusp11, Dusp22, Dusp5, Dusp6, Dut, Dym, Dync1h1, Dync1i2, Dync1li2, Dync2h1, Dynll2, Dynlt2b, Dyrk1a, Dyrk2, Dzip3, E130308A19Rik, E2f1, E2f3, E2f8, Ecd,
Ece1, Ecpas, Ect2, Edc3, Edc4, Edem2, Edrf1, Eea1, Eed, Eef1a1, Eefsec, Eeig1, Efl1, Efna5, Efr3a, Eftud2, Egfr, Egln3, Egr2, Egr3, Ehbp1, Ehbp1l1, Ehd1, Ehhadh, Ehmt1,
Ehmt2, Eif1, Eif1a, Eif1ad, Eif1ax, Eif2ak3, Eif2ak4, Eif2b3, Eif2s2, Eif2s3y, Eif3b, Eif3d, Eif3i, Eif4a2, Eif4a3, Eif4e2, Eif4ebp2, Eif4enif1, Eif4g1, Eif4g2, Eif5, Eif5a, Eif5b, Eif6, Elac1,
Elavl1, Elf1, Elf4, Elk1, Elk3, Elk4, Ell, Ell2, Elmo1, Eloa, Eloc, Elovl1, Elovl6, Elp1, Elp3, Elp5, Emb, Emc1, Emc6, Eme2, Emg1, Eml4, Eml5, Emp1, Emp2,
Emp3, Emsy, Endod1, Eng, Enho, Eno1, Enox2, Enpp1, Eogt, Eomes, Ep300, Ep400, Epas1, Epc1, Epc2, Epdr1, Ephx1, Ephx4, Epm2aip1, Epn1, Eprs1, Eps15, Epsti1, Erap1, Erbin,
Ercc4, Erf, Ergic2, Erich1, Erlin1, Erlin2, Ermp1, Ero1a, Erp44, Esd, Esf1, Espl1, Esyt1, Esyt2, Etf1, Etfb, Etnk1, Ets1, Etv6, Eva1b, Evi2, Evl, Exd2, Exo1, Exoc2,
Exoc3, Exoc4, Exoc6, Exosc10, Exosc2, Exosc3, Exosc4, Exosc9, Ext1, Ext2, Extl3, Eya3, Ezh1, Ezh2, Faah, Fads1, Fam114a2, Fam117b, Fam120a, Fam168a, Fam168b, Fam199x, Fam20b, Fam219b, Fam241a,
Fam32a, Fam3c, Fam53c, Fam76b, Fam91a1, Fancb, Fancc, Fance, Fancf, Far1, Farsa, Farsb, Fasl, Fasn, Fastk, Fastkd2, Fastkd3, Fau, Fbh1, Fbrs, Fbrsl1, Fbxl14, Fbxl18, Fbxl3, Fbxl5,
Fbxo11, Fbxo21, Fbxo25, Fbxo28, Fbxo3, Fbxo30, Fbxo32, Fbxo34, Fbxo38, Fbxo42, Fbxo7, Fbxo8, Fbxw11, Fbxw2, Fbxw7, Fcho1, Fcho2, Fchsd2, Fem1a, Fem1c, Fermt2, Fermt3, Fgd2, Fgd6, Fgf2,
Fgfr1op2, Fgl2, Fh1, Fhod3, Ficd, Fignl1, Firrm, Fis1, Fkbp15, Fkbp1a, Fkbp1b, Fkbp4, Fkbp5, Fkbp9, Flcn, Flii, Flna, Flnb, Flnc, Flot2, Flt3l, Fmn1, Fmnl1, Fmr1, Fnbp1,
Fnbp1l, Fndc3a, Fndc3b, Fnip1, Fnip2, Fnta, Focad, Fos, Foxj2, Foxj3, Foxm1, Foxn2, Foxo1, Foxo3, Foxo4, Foxp1, Fpgt, Frem2, Frmd4a, Frmd6, Frs2, Fry, Fryl, Fsd1l, Ftsj3,
Fuca2, Furin, Fyco1, Fyn, Fyttd1, Fzr1, G2e3, G3bp1, G3bp2, Gaa, Gab2, Gabarap, Gabpa, Gabpb1, Gabpb2, Gadd45g, Galc, Galm, Galnt12, Galnt15, Galnt2, Galnt3, Galnt6, Gan, Ganab,
Garre1, Gask1a, Gata3, Gatad2a, Gatad2b, Gatd1, Gba1, Gbe1, Gbp2, Gbp5, Gbp7, Gbp8, Gbp9, Gcat, Gcc2, Gcn1, Gdi1, Gdi2, Gem, Gen1, Get4, Gfi1, Gfm1, Gfod1, Gfpt1,
Gga3, Ggct, Ggnbp2, Gid8, Gimap1, Gimap3, Gimap6, Gimap8, Gimap9, Gin1, Gipc1, Gk, Glg1, Glmp, Glod4, Gls, Glud1, Glul, Glyr1, Gm20604, Gm28035, Gm28635, Gm38431, Gm45140, Gm45837,
Gm49320, Gm49368, Gm49396, Gm57857, Gm8369, Gmeb2, Gmfb, Gmip, Gmps, Gna12, Gna13, Gnai2, Gnai3, Gnaq, Gnas, Gnb1, Gnb4, Gng12, Gng2, Gnl2, Gnl3, Gnpat, Gnpda2, Golga1, Golga3,
Golgb1, Golph3, Golph3l, Gon4l, Gopc, Gorasp2, Gpam, Gpatch2, Gpatch8, Gpbp1l1, Gpd1l, Gphn, Gpi1, Gpnmb, Gpr107, Gpr132, Gpr146, Gpr157, Gpr174, Gpr18, Gpr183, Gpr3, Gpr65, Gpr68, Gpx1,
Gpx3, Gramd1b, Gramd2b, Gramd4, Grb10, Grcc10, Grk2, Grk6, Grpel1, Grsf1, Gsap, Gsdmd, Gse1, Gsk3b, Gsn, Gspt1, Gss, Gstcd, Gstm1, Gtf2b, Gtf2f1, Gtf2f2, Gtf2h1, Gtf2h5, Gtf2i,
Gtf3c1, Gtf3c2, Gtf3c4, Gtf3c6, Gtpbp1, Gtpbp2, Gyg1, Gzmb, H1f0, H1f1, H1f3, H2-Ab1, H2-D1, H2-K1, H2-Q4, H2aj, H2ax, H2bc14, H2bc18, H3f3a, H4c4, Hadh, Hadha, Hapstr1, Hars1,
Haus1, Hbegf, Hbp1, Hbs1l, Hccs, Hcfc1, Hcfc1r1, Hcfc2, Hdac2, Hdac3, Hdac4, Hdac6, Hdgf, Hdhd5, Hdlbp, Heatr5a, Heatr5b, Heatr6, Heca, Hectd1, Hectd4, Helb, Helz, Helz2, Herc1,
Herc2, Herc3, Herc6, Herpud1, Hexa, Hexim1, Hgs, Hhex, Hic2, Hif1a, Hif1an, Hif3a, Hint2, Hip1, Hipk1, Hipk3, Hivep1, Hivep2, Hivep3, Hk1, Hmgcr, Hmgcs1, Hmgn3, Hmmr, Hnrnpa2b1,
Hnrnpdl, Hnrnph1, Hnrnpk, Hnrnpm, Hnrnpr, Hnrnpul1, Hook1, Hook3, Hpf1, Hps1, Hrh2, Hrob, Hs2st1, Hs3st3b1, Hsd17b12, Hsdl2, Hsf1, Hsp90ab1, Hspa14, Hspa2, Hspa4, Hspa4l, Hspa5, Hspa8, Hspa9,
Hspb1, Hspbp1, Hspd1, Hspg2, Hsph1, Htt, Huwe1, Hycc1, Hycc2, Hyls1, Hyou1, Hypk, Iars1, Iba57, Ibtk, Ice1, Icmt, Icos, Ide, Idh2, Idh3g, Idnk, Ier3, Ier5, Iffo2,
Ifi27l2a, Ifng, Ifngr1, Ifngr2, Ifrd1, Ift172, Ift80, Igf1r, Igf2r, Igfn1, Igsf3, Ikbke, Ikzf1, Ikzf2, Il12rb2, Il15ra, Il16, Il1rl2, Il21, Il21r, Il2ra, Il2rb, Il2rg, Il4ra, Il5ra,
Il6ra, Il6st, Il7r, Ilf3, Ilrun, Impdh1, Inafm2, Ing1, Inhba, Ino80, Ino80d, Inpp4a, Inpp4b, Inpp5b, Inpp5d, Inpp5k, Insr, Ints1, Ints10, Ints11, Ints2, Ints3, Ints4, Ints5, Ints6,
Ints6l, Ints7, Ip6k1, Ip6k2, Ipcef1, Ipmk, Ipo5, Ipo9, Ippk, Iqgap1, Iqsec1, Irag2, Irak3, Irf1, Irf2bp2, Irf4, Irf8, Irs2, Ist1, Isy1, Isyna1, Itch, Itfg1, Itga3, Itga4,
Itga5, Itga6, Itga7, Itgal, Itgav, Itgb1, Itgb1bp1, Itgb2, Itgb7, Itk, Itm2a, Itm2b, Itpk1, Itpkb, Itpr1, Itpr2, Itpr3, Itpripl1, Itsn2, Ivns1abp, Jade1, Jagn1, Jak1, Jak2, Jak3,
Jaml, Jarid2, Jchain, Jdp2, Jmjd1c, Jmy, Josd1, Jpt2, Jrkl, Jup, Kat2a, Kat2b, Kat6a, Kat6b, Kat7, Katna1, Kbtbd11, Kbtbd2, Kbtbd3, Kcmf1, Kcna3, Kcnip2, Kcnj5, Kcnk7, Kcnn4,
Kcnq1, Kctd17, Kctd18, Kctd9, Kdelr1, Kdelr2, Kdm1a, Kdm2a, Kdm3a, Kdm3b, Kdm4b, Kdm4c, Kdm5a, Kdm5c, Kdm6a, Kdm7a, Kdsr, Khdrbs1, Khnyn, Kidins220, Kif11, Kif13a, Kif13b, Kif14, Kif15,
Kif1b, Kif1c, Kif20a, Kif20b, Kif22, Kif2a, Kif2c, Kif3b, Kif3c, Kif5b, Kifap3, Kin, Klc2, Klf2, Klf4, Klf6, Klf7, Klf9, Klhl11, Klhl12, Klhl15, Klhl2, Klhl20, Klhl24, Klhl25,
Klhl26, Klhl28, Klhl30, Klhl40, Klhl41, Klhl6, Klhl9, Klrd1, Kmt2a, Kmt2b, Kmt2c, Kmt2d, Kmt2e, Kmt5a, Kmt5b, Knl1, Kpna1, Kpna3, Kpna4, Kpna6, Kpnb1, Kras, Kremen1, Kremen2, Krit1,
Krr1, Krt10, Krt6a, Ky, Lama2, Lama3, Lamb2, Lamp1, Lamp2, Lancl2, Lancl3, Laptm4a, Laptm5, Larp1, Lasp1, Lats1, Lats2, Lbr, Lcmt1, Lcorl, Lcp1, Lcp2, Ldb3, Ldhal6b, Ldhb,
Ldlr, Lemd3, Leprotl1, Lfng, Lgals3bp, Lgals8, Lgals9, Lgmn, Lhfpl2, Lif, Lig3, Limch1, Limd1, Limk2, Lims1, Lin54, Lin7c, Lipa, Lipe, Llgl1, Lman2, Lmbr1, Lmbrd1, Lmcd1, Lmln,
Lmna, Lmnb1, Lmo7, Lnpep, Lnx2, Lonrf1, Lonrf3, Lpcat1, Lpcat3, Lpgat1, Lpin1, Lpin2, Lpl, Lratd2, Lrba, Lrch4, Lrig2, Lrp1, Lrp10, Lrp6, Lrp8, Lrrc14, Lrrc32, Lrrc41, Lrrc42,
Lrrc58, Lrrc59, Lrrc8a, Lrrcc1, Lrrfip1, Lrrk1, Lrrk2, Lsm11, Lsm14a, Lsm4, Ltbp1, Ltn1, Luc7l, Luc7l2, Luc7l3, Luzp1, Ly6c1, Ly75, Lyn, Lyst, M6pr, Macf1, Macir, Macrod2, Macroh2a1,
Mad2l1, Mad2l1bp, Mad2l2, Maea, Maf, Maged1, Magt1, Malt1, Maml1, Maml3, Man1a, Man1a2, Man2b1, Manea, Manf, Map1a, Map1lc3a, Map1lc3b, Map2k3, Map2k4, Map2k6, Map2k7, Map3k1, Map3k12, Map3k14,
Map3k2, Map3k7, Map4, Map4k2, Map4k3, Map9, Mapk1, Mapk1ip1l, Mapk8, Mapk8ip3, Mapk9, Mapkapk2, Mapre1, Mapre2, Marchf6, Marchf7, Marchf9, Marcks, Marf1, Mark2, Mark3, Mark4, Marveld1, Mast2, Mat2a,
Mat2b, Matr3, Max, Mbd5, Mbd6, Mbnl1, Mbnl2, Mbnl3, Mboat1, Mboat2, Mboat7, Mbtd1, Mbtps2, Mccc2, Mcm2, Mcm3, Mcm3ap, Mcm6, Mcm7, Mcm9, Mcrip1, Mcrip2, Mcts1, Mdh1, Mdh2,
Mdm2, Mdm4, Mdn1, Mecp2, Med1, Med12, Med13l, Med15, Med21, Med23, Med24, Med26, Med28, Med8, Mef2a, Mef2c, Men1, Metap1, Mettl13, Mettl14, Mettl15, Mettl2, Mettl21a, Mettl21c, Mettl25b,
Mettl8, Mex3d, Mfhas1, Mfn1, Mfsd1, Mfsd12, Mfsd8, Mga, Mgat1, Mgat4a, Mgst1, Mgst3, Mib1, Mical1, Mical2, Micos10, Mid1ip1, Mideas, Midn, Mief1, Mien1, Mier1, Mier2, Mier3, Mif4gd,
Miga1, Mindy2, Mindy3, Mindy4, Mink1, Mios, Mis12, Mitf, Mki67, Mkks, Mkln1, Mknk2, Mkrn2, Mlec, Mlf1, Mllt10, Mllt11, Mllt3, Mlxip, Mmadhc, Mmd, Mmut, Mnd1, Mob1a, Mob4,
Mon1a, Mon2, Morc2a, Morf4l2, Mosmo, Mospd1, Mospd2, Mospd3, Mphosph10, Mpv17l2, Mpzl2, Mrfap1, Mrpl12, Mrpl13, Mrpl15, Mrpl32, Mrpl37, Mrpl39, Mrpl45, Mrpl52, Mrps14, Mrps22, Mrps30, Mrs2, Mrtfb,
Ms4a4b, Ms4a6b, Msantd2, Msantd3, Msantd4, Msc, Msh6, Msi2, Msl1, Msl2, Msl3, Msn, mt-Nd4, Mta1, Mta2, Mtbp, Mtch1, Mtch2, Mtcl2, Mtdh, Mterf4, Mtf2, Mthfd1, Mthfd1l, Mthfr,
Mtmr1, Mtmr10, Mtmr14, Mtmr2, Mtmr3, Mtmr4, Mtmr6, Mtmr9, Mto1, Mtor, Mtpap, Mtpn, Mtr, Mtres1, Mtrr, Mtx2, Mxd1, Mxd3, Mxd4, Myadm, Myb, Mybl1, Mybpc3, Myc, Mycbp2,
Mycn, Myef2, Myh6, Myh9, Myo18a, Myo1c, Myo1e, Myo1f, Myo1g, Myo5a, Myo6, Myo9a, Myo9b, Myom1, Myom2, Myorg, Myrfl, Mysm1, N4bp1, N4bp2, N4bp2l1, N4bp2l2, Naa12, Naa15, Naa25,
Naa30, Naa50, Nab1, Nacc2, Naga, Nagpa, Nampt, Nanos1, Nanp, Nap1l1, Nap1l3, Nap1l4, Nars1, Natd1, Nav1, Nav2, Nbeal1, Ncapd2, Ncapg, Ncapg2, Ncbp1, Nceh1, Ncf1, Ncf4, Nck1,
Nckap1, Nckap1l, Nckap5l, Ncoa1, Ncoa2, Ncoa3, Ncoa5, Ncoa6, Ncoa7, Ncor2, Nde1, Ndfip2, Ndrg1, Ndrg2, Ndst2, Ndufa11, Ndufa2, Ndufa3, Ndufaf5, Ndufb11, Ndufb6, Ndufb9, Ndufc2, Ndufs1, Ndufs4,
Ndufv1, Ndufv2, Nebl, Necap1, Nectin1, Nedd1, Nedd4, Nedd9, Neil1, Nek7, Nelfa, Nelfb, Nemf, Neu3, Neurl2, Nf1, Nfat5, Nfatc1, Nfatc2, Nfatc2ip, Nfatc3, Nfia, Nfib, Nfic, Nfkbib,
Nfkbiz, Nfrkb, Nfx1, Nfxl1, Nfya, Nfyb, Ngdn, Ngly1, Nhlrc3, Nhsl2, Niban2, Nicn1, Nif3l1, Nifk, Nin, Nipal1, Nipbl, Nipsnap3b, Nisch, Nkrf, Nktr, Nlk, Nlrc5, Nmd3, Nme1,
Nme3, Nmt1, Nmt2, Noc2l, Noc4l, Noct, Nod2, Nol10, Nol3, Nol4l, Nol8, Nolc1, Nom1, Nono, Nop2, Nop56, Nop58, Notch1, Notch2, Npc2, Npepl1, Npepps, Nphp3, Nppb, Npr3,
Nptn, Nr2c2, Nr3c1, Nr4a1, Nr4a3, Nr6a1, Nrap, Nras, Nrbp1, Nrep, Nrn1, Nrp1, Nrp2, Nsd1, Nsd2, Nsd3, Nsf, Nsmce2, Nsun2, Nsun4, Nt5c1a, Nt5c2, Ntaq1, Nub1, Nubp1,
Nucks1, Nudt1, Nudt16l1, Nudt7, Nufip2, Numa1, Numb, Nup133, Nup153, Nup155, Nup160, Nup188, Nup210, Nup214, Nup37, Nup50, Nup58, Nup62, Nup85, Nup93, Nup98, Nusap1, Nxpe3, Oat, Oaz1,
Obscn, Ogdh, Ogfr, Ogt, Opa1, Ophn1, Orc3, Orc5, Osbp, Osbpl11, Osbpl1a, Osbpl8, Osbpl9, Osgin2, Ostm1, Otud1, Otud4, Otud5, Otud6b, Otud7b, Otulinl, Oxct1, Oxr1, Oxsm, Oxsr1,
P2rx7, P2ry1, P2ry2, P4ha1, Pa2g4, Pabpc1, Pabpc1l, Pacs2, Pacsin3, Paf1, Pafah1b1, Pafah1b2, Paics, Paip1, Paip2, Pak4, Pakap, Pald1, Palld, Pals1, Pals2, Pam, Pan2, Pan3, Pank4,
Panx1, Papola, Papss1, Paqr7, Paqr8, Pard6b, Parn, Parp1, Parp11, Parp14, Parp2, Parp3, Pask, Patl1, Patz1, Paxip1, Pbrm1, Pbx2, Pbx3, Pcbd2, Pcca, Pccb, Pcdh7, Pced1b, Pcf11,
Pcgf3, Pcgf5, Pcm1, Pcmtd2, Pcnx3, Pcnx4, Pcyox1, Pcyt1a, Pdcd10, Pdcd6ip, Pdcl, Pde2a, Pde3b, Pde4b, Pde4d, Pde4dip, Pdha1, Pdhb, Pdhx, Pdia4, Pdia6, Pdik1l, Pdk1, Pdk3, Pdlim7,
Pdp1, Pdp2, Pdpk1, Pdpn, Pdpr, Pds5a, Pds5b, Pdxdc1, Pdzd11, Pdzd8, Peli1, Peli2, Pelp1, Per1, Per2, Perp, Pex26, Pex5, Pfas, Pfkfb3, Pfkl, Pfkm, Pfkp, Pgap1, Pgap2,
Pgap4, Pggt1b, Pglyrp2, Pgm1, Pgp, Pgpep1, Pgs1, Phactr2, Phactr4, Phaf1, Phb2, Phc3, Phf2, Phf20, Phf6, Phip, Phka2, Phlda1, Phtf1, Phtf2, Phyhd1, Pi4k2b, Pias1, Pias2, Pias4,
Pibf1, Picalm, Pid1, Piezo1, Pigc, Pigm, Pign, Pik3ap1, Pik3c2a, Pik3cb, Pik3cd, Pik3cg, Pik3ip1, Pik3r1, Pikfyve, Pim1, Pim2, Pim3, Pip4p1, Pip5k1a, Pip5k1b, Pip5k1c, Pitpna, Pitpnb, Pitpnm1,
Pja2, Pkd1, Pkm, Pkn1, Pkn2, Pla2g12a, Pla2g15, Pla2g6, Plaa, Plag1, Plagl2, Plcg1, Plcxd2, Plekha2, Plekhf2, Plekhg5, Plekhm3, Plgrkt, Plin2, Plin4, Plk2, Plk3, Plk4, Pln, Plod3,
Plpp6, Plrg1, Plscr4, Plxdc2, Plxnd1, Pmaip1, Pmepa1, Pml, Pmp22, Pmpca, Pmpcb, Pms2, Pmvk, Pofut1, Pogz, Pold1, Poldip3, Polh, Polk, Polr1a, Polr2a, Polr2b, Polr2f, Polr2g, Polr3b,
Polr3d, Polrmt, Pom121, Pomt1, Pomt2, Popdc2, Pot1a, Pou2f1, Pou2f2, Ppard, Ppargc1b, Pphln1, Pphln1-ps1, Ppib, Ppif, Ppil2, Ppil3, Ppil4, Ppil6, Ppip5k1, Ppip5k2, Ppm1a, Ppm1b, Ppm1d, Ppm1h,
Ppm1k, Ppp1cb, Ppp1r10, Ppp1r12a, Ppp1r12b, Ppp1r12c, Ppp1r13b, Ppp1r15a, Ppp1r15b, Ppp1r21, Ppp1r3a, Ppp1r3f, Ppp2ca, Ppp2cb, Ppp2r1b, Ppp2r2d, Ppp2r3a, Ppp2r5c, Ppp2r5e, Ppp3cc, Ppp3r1, Ppp4r2, Ppp4r3a, Ppp4r3b, Ppp6r3,
Ppt1, Pptc7, Pramel12, Prc1, Prcc, Prdm1, Prdm10, Prdm11, Prdm2, Prdm4, Prdx2, Prdx4, Prelid2, Prex1, Prickle3, Prkaa1, Prkab1, Prkab2, Prkacb, Prkag1, Prkar1a, Prkar2a, Prkcd, Prkch, Prkcq,
Prkrip1, Prkx, Prmt1, Prmt2, Prmt5, Prnp, Prob1, Prorp, Proser1, Prox1, Prpf3, Prpf4, Prpf40a, Prpf4b, Prpf6, Prpf8, Prps1l3, Prps2, Prr14, Prr14l, Prrc1, Prrc2a, Prrc2b, Prrc2c, Prrg1,
Prrx1, Prune2, Psap, Psd3, Psip1, Psma1, Psma3, Psma4, Psmb1, Psmb2, Psmb4, Psmb7, Psmb8, Psmb9, Psmc3, Psmc6, Psmd1, Psmd12, Psmd13, Psmd2, Psmd3, Psme2b, Psme3, Psme4, Psmg2,
Pstk, Ptbp2, Ptbp3, Ptcd3, Pten, Ptgds, Ptger2, Ptger4, Ptges3, Ptgfrn, Ptgr3, Ptp4a1, Ptp4a2, Ptp4a3, Ptpmt1, Ptpn11, Ptpn12, Ptpn18, Ptpn2, Ptpn22, Ptpn23, Ptpn3, Ptpn4, Ptpra, Ptprc,
Ptpre, Ptprs, Pttg1ip, Puf60, Pum1, Pum2, Pum3, Pura, Purb, Purg, Pus10, Pvr, Pxk, Pygm, Pygo2, Pyroxd1, Qki, Qser1, R3hcc1l, R3hdm2, R3hdm4, Rab11a, Rab11fip5, Rab12, Rab14,
Rab18, Rab1a, Rab1b, Rab21, Rab22a, Rab24, Rab27a, Rab2a, Rab30, Rab33b, Rab35, Rab3gap1, Rab3ip, Rab40c, Rab5a, Rab5c, Rab8a, Rab8b, Rabac1, Rabep1, Rabgap1, Rabgap1l, Rabggtb, Rac1, Rack1,
Rad21, Rad23b, Rad51, Rad51b, Rad51d, Rad54l2, Rad9a, Rala, Ralbp1, Ralgapa1, Ralgapa2, Ralgapb, Ralgps2, Raly, Ranbp2, Ranbp9, Rangap1, Rap1b, Rap2b, Rap2c, Rapgef1, Rapgef6, Raph1, Rarg, Rars2,
Rasa1, Rasa2, Rasal2, Rasgrp1, Rasgrp4, Rassf1, Rassf4, Rassf5, Rassf8, Raver1, Rb1cc1, Rbak, Rbbp4, Rbbp6, Rbbp7, Rbl1, Rbm12, Rbm14, Rbm18, Rbm20, Rbm22, Rbm24, Rbm26, Rbm27, Rbm33
